# GOBP_COPPER_ION_TRANSPORT

Organism: Homo sapiens
Source: MSigDB 2026.2.Hs, GO biological process

copper ion transport

Members (13):
ATOX1, ATP7A, ATP7B, CUTC, SLC11A2, SLC30A1, SLC31A1, SLC31A2, SLC39A11, SLC46A3, STEAP2, STEAP3, STEAP4

Exact source: GO:0006825
